Organism: Mus musculus
Source: Alliance of Genome Resources disease annotations
Evidence codes: IEA electronic annotation

Associated genes (1):
- Stil (Scl/Tal1 interrupting locus): implicated via orthology, IEA based on STIL (Hsa)

Disease: primary autosomal recessive microcephaly 7
A primary autosomal recessive microcephaly that has material basis in homozygous or compound heterozygous mutation in the STIL gene on chromosome 1p33.
Identifier: DOID:0070278
Synonyms: MCPH7; STIL-related condition
Parent terms: is a autosomal recessive primary microcephaly
